Organism: Danio rerio
Source: FishEnrichr library Phenotype GeneRIF
Set type: genes linked to the term through PubMed papers that mention both

Genes (12):
itgb3b, itgav, pi4kaa, and1, wnt3, prdm1a, bhlha9, shox, and2, pdlim7, fgf8a, itgb3a

Set: apical ectodermal ridge
